Organism: Bos taurus
Source: Gene Ontology annotations
Aspect: biological process
Evidence codes: IEA electronic annotation; ISS sequence or structural similarity

Genes annotated directly (2):
- SGSM3 (small G protein signaling modulator 3): involved in, ISS; IEA
- DENND4B (DENN domain containing 4B): involved in, IEA

GO term: regulation of Rab protein signal transduction
Any process that modulates the frequency, rate or extent of Rab protein signal transduction.
Identifier: GO:0032483
Parent terms: is a regulation of small GTPase mediated signal transduction
Regulates: regulates Rab protein signal transduction
